Organism: Sus scrofa
Source: Gene Ontology annotations
Aspect: biological process
Evidence codes: IEA electronic annotation

Genes annotated directly (1):
- HES1 (hes family bHLH transcription factor 1): involved in, IEA

Further genes annotated to more specific terms (1):
- OSR1 (odd-skipped related transcription factor 1)

GO term: renal interstitial fibroblast development
The process whose specific outcome is the progression of a renal interstitial fibroblast over time, from its formation to the mature structure.
Identifier: GO:0072141
Synonyms: kidney interstitial cell development
Parent terms: is a cell development; part of kidney interstitial fibroblast differentiation
Child terms with annotated genes: metanephric interstitial fibroblast development (1)
